ribosome biogenesis
Danio rerio, FishEnrichr library Phenotype GeneRIF Predicted zscore

Set type: genes predicted for the term from their co-expression with genes already linked to it

Genes (87):
- actl6a (actin like 6A)
- ajuba (ajuba LIM protein)
- ak2 (adenylate kinase 2)
- alcamb (activated leukocyte cell adhesion molecule b)
- apela (apelin receptor early endogenous ligand)
- arf1 (ARF GTPase 1)
- arf5 (ADP-ribosylation factor 5)
- aurka (aurora kinase A)
- aurkb (aurora kinase B)
- bms1 (BMS1 ribosome biogenesis factor)
- ccnd1 (cyclin D1)
- cdk2 (cyclin dependent kinase 2)
- cdkn1ca (cyclin dependent kinase inhibitor 1Ca)
- cdx4 (caudal type homeobox 4)
- ddx27 (DEAD-box helicase 27)
- ddx39ab (DExD-box helicase 39Ab)
- dhx16 (DEAH-box helicase 16)
- dkc1 (dyskerin pseudouridine synthase 1)
- dld (deltaD)
- dpy30 (dpy-30 histone methyltransferase complex regulatory subunit)
- dtl (denticleless E3 ubiquitin protein ligase adapter)
- dvl2 (dishevelled segment polarity protein 2)
- eif1axb (eukaryotic translation initiation factor 1A X-linked b)
- elavl1a (ELAV like RNA binding protein 1a)
- esco2 (establishment of sister chromatid cohesion N-acetyltransferase 2)
- etv4 (ETS variant transcription factor 4)
- ezh2 (enhancer of zeste 2 polycomb repressive complex 2 subunit)
- fbl (fibrillarin rRNA 2'-O-methyltransferase)
- foxi1 (forkhead box i1)
- fzd7b (frizzled class receptor 7b)
- gar1 (GAR1 ribonucleoprotein)
- gpc4 (glypican 4)
- gspt1l (G1 to S phase transition 1, like)
- hcfc1a (host cell factor C1a)
- hdac1 (histone deacetylase 1)
- hells (helicase, lymphoid specific)
- her8a (hairy-related 8a)
- hes3 (hes family bHLH transcription factor 3)
- hspb1 (heat shock protein family B (small) member 1)
- id1 (inhibitor of DNA binding 1, HLH protein)
- kri1 (KRI1 homolog)
- mapk14a (mitogen-activated protein kinase 14a)
- metap2b (methionyl aminopeptidase 2b)
- naca (nascent polypeptide associated complex subunit alpha)
- ncaph (non-SMC condensin I complex, subunit H)
- nog1 (noggin 1)
- nom1 (nucleolar protein with MIF4G domain 1)
- nop10 (NOP10 ribonucleoprotein homolog (yeast))
- nucleolin (nucleolin multifunctional protein)
- nup62l (nucleoporin 62 like)
- nusap1 (nucleolar and spindle associated protein 1)
- nxt2 (nuclear transport factor 2-like export factor 2)
- olig4 (oligodendrocyte transcription factor 4)
- panx1a (pannexin 1a)
- pes1 (pescadillo ribosomal biogenesis factor 1)
- pnn (pinin, desmosome associated protein)
- polr1c (RNA polymerase I and III subunit C)
- polr1d (RNA polymerase I and III subunit D)
- prim1 (DNA primase subunit 1)
- prmt6 (protein arginine methyltransferase 6)
- prps1a (phosphoribosyl pyrophosphate synthetase 1A)
- pwp2h (PWP2 small subunit processome component)
- rac1a (Rac family small GTPase 1a)
- rarab (retinoic acid receptor, alpha b)
- rbmx (RNA binding motif protein X-linked)
- ror2 (receptor tyrosine kinase-like orphan receptor 2)
- rpl36 (ribosomal protein L36)
- rps19 (ribosomal protein S19)
- ruvbl1 (RuvB-like AAA ATPase 1)
- ruvbl2 (RuvB-like AAA ATPase 2)
- ryk (receptor like tyrosine kinase)
- sae1 (SUMO1 activating enzyme subunit 1)
- sec13 (SEC13 homolog, nuclear pore and COPII coat complex component)
- selenoh (selenoprotein H)
- slc43a1a (solute carrier family 43 member 1a)
- smarca4a (SWI/SNF related BAF chromatin remodeling complex subunit ATPase 4a)
- smo (smoothened, frizzled class receptor)
- smyd5 (SMYD family member 5)
- snai1a (snail family zinc finger 1a)
- snu13b (SNU13 homolog, small nuclear ribonucleoprotein b (U4/U6.U5))
- ssrp1a (structure specific recognition protein 1a)
- tp53 (tumor protein p53)
- ttk (ttk protein kinase)
- unga (uracil DNA glycosylase a)
- wdr36 (WD repeat domain 36)
- wdr43 (WD repeat domain 43)
- ybx1 (Y box binding protein 1)
